# obsolete Combined hyperlipidemia

Organism: Homo sapiens
Source: Enrichr library DisGeNET
Set type: genes associated with a disease
Resource: https://www.disgenet.org

Genes (12):
- GPR162 (G protein-coupled receptor 162)
- LPAL2 (lipoprotein(a) like 2 (pseudogene))
- LPL (lipoprotein lipase)
- APOA1 (apolipoprotein A1)
- APOE (apolipoprotein E)
- APOA2 (apolipoprotein A2)
- LIPC (lipase C, hepatic type)
- TXNIP (thioredoxin interacting protein)
- CHIT1 (chitinase 1)
- ANGPTL3 (angiopoietin like 3)
- APOC1 (apolipoprotein C1)
- PPARA (peroxisome proliferator activated receptor alpha)
